TG(20:3n6/22:4(7Z,10Z,13Z,16Z)/22:5(4Z,7Z,10Z,13Z,16Z))
Homo sapiens, Harmonizome dataset HMDB Metabolites of Enzymes

Link: http://www.hmdb.ca/metabolites/HMDB53909
Set type: metabolite
Association: protein-metabolite associations by manual literature curation
Measurement: association by literature curation

Genes (34):
- CPT1A (carnitine palmitoyltransferase 1A)
- LIPE (lipase E, hormone sensitive type)
- DGAT2 (diacylglycerol O-acyltransferase 2)
- DGAT1 (diacylglycerol O-acyltransferase 1)
- SLC27A1 (solute carrier family 27 member 1)
- PNLIP (pancreatic lipase)
- APOC3 (apolipoprotein C3)
- MOGAT2 (monoacylglycerol O-acyltransferase 2)
- MOGAT1 (monoacylglycerol O-acyltransferase 1)
- PNLIPRP1 (pancreatic lipase related protein 1)
- CD36 (CD36 molecule (CD36 blood group))
- PLB1 (phospholipase B1)
- APOE (apolipoprotein E)
- APOA5 (apolipoprotein A5)
- APOA1 (apolipoprotein A1)
- PNPLA3 (patatin like domain 3, 1-acylglycerol-3-phosphate O-acyltransferase)
- MTTP (microsomal triglyceride transfer protein)
- CPT1B (carnitine palmitoyltransferase 1B)
- APOA4 (apolipoprotein A4)
- CEL (carboxyl ester lipase)
- P4HB (prolyl 4-hydroxylase subunit beta)
- LIPG (lipase G, endothelial type)
- LIPA (lipase A, lysosomal acid type)
- LIPC (lipase C, hepatic type)
- PNPLA4 (patatin like domain 4, phospholipase and triacylglycerol lipase)
- APOB (apolipoprotein B)
- LIPF (lipase F, gastric type)
- CETP (cholesteryl ester transfer protein)
- PNLIPRP2 (pancreatic lipase related protein 2 (gene/pseudogene))
- MGLL (monoglyceride lipase)
- CES1 (carboxylesterase 1)
- CPT2 (carnitine palmitoyltransferase 2)
- LPL (lipoprotein lipase)
- MOGAT3 (monoacylglycerol O-acyltransferase 3)
